Factor: SMARCAL1 (SNF2 related chromatin remodeling annealing helicase 1)
Species: Homo sapiens
Database: ChIP-Atlas target genes
Method: ChIP-seq peaks within 1 kb of the transcription start site, averaged over public experiments; at most 1,000 genes are listed

Genes ranked by mean peak score (3):
PGK1, MYC, SMARCA4
